microRNA set: NONHSAG000921
Species: Homo sapiens
Database: miEAA, NPInter mature

microRNAs (12):
- hsa-miR-296-3p
- hsa-miR-25-3p
- hsa-miR-339-5p
- hsa-miR-10b-3p
- hsa-miR-9-5p
- hsa-miR-362-5p
- hsa-miR-106a-3p
- hsa-miR-372-3p
- hsa-miR-613
- hsa-miR-10a-3p
- hsa-miR-363-5p
- hsa-miR-106b-3p
